Organism: Homo sapiens
Source: miEAA, GO Annotations indirect mature

microRNAs (26):
hsa-miR-1283, hsa-miR-1305, hsa-miR-186-3p, hsa-miR-1915-5p, hsa-miR-2115-5p, hsa-miR-216b-5p, hsa-miR-335-3p, hsa-miR-335-5p, hsa-miR-3671, hsa-miR-3977, hsa-miR-4421, hsa-miR-4705, hsa-miR-4762-5p, hsa-miR-502-5p, hsa-miR-511-5p, hsa-miR-516a-3p, hsa-miR-516b-3p, hsa-miR-5699-3p, hsa-miR-607, hsa-miR-6748-3p, hsa-miR-6826-5p, hsa-miR-6830-3p, hsa-miR-6841-3p, hsa-miR-7152-5p, hsa-miR-7162-5p,
hsa-miR-7705

microRNA set: urothelial cell proliferation (GO:0050674)
